sodium-independent organic anion transmembrane transporter activity (GO:0015347)
Caenorhabditis elegans, WormEnrichr library Coexpression Predicted GO Molecular Function 2018

Set type: genes predicted for the term from their co-expression with genes already linked to it

Genes (131):
ges-1, acl-7, dhcr-24, nhl-1, catp-1, nkb-3, trak-1, alh-3, vglu-2, gba-1, best-14, exc-15, C04E12.4, K02F3.2, eps-8, egl-44, C31H5.6, swt-1, kcc-2, ctsa-3.1, hpd-1, B0303.11, inx-16, pgp-10, cest-26,
K07E3.4, vha-16, lev-11, cpna-1, tpa-1, bcat-1, acox-1.6, csq-1, vha-6, pcp-1, tps-2, R07E3.1, C38H2.2, egl-15, mrp-1, kin-29, saeg-1, gpa-12, dapk-1, dlk-1, lin-18, fut-1, mlk-1, nhx-4, atgp-1,
fard-1, glt-1, ads-1, itr-1, C18B2.5, mbl-1, tdo-2, vha-5, sma-10, mxl-3, klp-4, Y47G6A.5, nhx-2, slc-36.2, pcp-3, zipt-2.1, kcc-1, soc-2, twk-8, ctl-2, unc-82, haf-4, haf-9, tat-2, dcar-1,
mca-2, abt-4, pmt-1, camt-1, sma-5, cyp-33C7, best-24, ZC190.4, F54D1.6, pbo-4, gta-1, cgt-1, nhx-8, pgp-11, fut-8, mgl-2, plc-1, ipgm-1, cpz-2, pept-3, Y32F6A.4, egl-19, ppm-2, F21D12.3, pde-6,
Y4C6B.2, bar-1, inx-15, nep-2, kin-2, hmit-1.3, ugt-58, fshr-1, zipt-13, pgp-3, T04B8.5, mop-25.1, gon-1, C14H10.3, F22E12.1, AC3.5, tax-6, F56F10.1, azin-1, ctsa-2, gcp-2.1, bli-3, tps-1, daf-12, hif-1,
vhp-1, ace-2, mct-4, ugt-17, got-1.2, kgb-1
